# PMC6547541-13059 2019 1713 MOESM2 ESM.xlsx-PageRank UP-Unnamed 49

Organism: Homo sapiens
Source: Enrichr library Rummagene signatures
Set type: gene sets mined from supplementary tables of open-access papers
Resource: https://rummagene.com/

Labelled up (11):
- NDN (necdin, MAGE family member)
- TAGLN3 (transgelin 3)
- TWIST1 (twist family bHLH transcription factor 1)
- TBL1X (transducin beta like 1 X-linked)
- SNAI2 (snail family transcriptional repressor 2)
- YBX1 (Y-box binding protein 1)
- SERPINE2 (serpin family E member 2)
- TBL1Y (transducin beta like 1 Y-linked)
- NR6A1 (nuclear receptor subfamily 6 group A member 1)
- NR0B1 (nuclear receptor subfamily 0 group B member 1)
- TLR4 (toll like receptor 4)

Study: PMC6547541
